Hinokinin
Homo sapiens, DSigDB

Evidence: ChEMBL activity

Targets (3):
- SLC6A1 (solute carrier family 6 member 1)
- SLC6A2 (solute carrier family 6 member 2)
- SLC6A3 (solute carrier family 6 member 3)
